GO term: filamentous growth of a population of unicellular organisms in response to chemical stimulus
Species: Candida tropicalis MYA-3404
Database: Gene Ontology annotations
Description: The process in which a group of unicellular organisms grow in a threadlike, filamentous shape in response to a chemical stimulus.
Identifier: GO:0036171
Parent terms: is a filamentous growth of a population of unicellular organisms; part of response to chemical
Aspect: biological process
Evidence codes: IEA electronic annotation

Genes annotated directly: acts upstream of or within, IEA (36):
ACE2, BNI1, CAT1, CCT8, CHO1, CPH2, CTRG_02226, CTRG_05778, CWT1, CYR1, DAC1, ERG1, FLO8, GCN2, GCN4, GPR1, HAP5, HMS1, IPT1, MDS3, NDT80, PCL1, PHO85, PLD1, PSD1,
PSD2, RAD53, RAS1, RHB1, RIM101, SCH9, SIT4, STP2, SUR7, TPK1, TSC2
